Branchiootic syndrome
Homo sapiens, Enrichr library Rare Diseases AutoRIF ARCHS4 Predictions

Set type: genes associated with a disease
Resource: https://amp.pharm.mssm.edu/geneshot/

Genes (200):
LZTS2, BOK, CTNNA1, GIPC1, CORO6, NACC1, IRS1, PARVA, PTK7, COL16A1, ITGB5, KIF1C, PXDN, SCN4B, CEP170B, ZCCHC24, PRRC2B, ARHGEF17, SYDE1, MAP3K6, COL6A1, PTPA, CD81, DNAJB2, MEGF8,
CUEDC1, NFATC4, SHC1, KLC2, CD151, TEAD3, MBD3, PKDCC, CRTAP, NELFB, LAMB2, TMEM184B, SLC39A13, GYS1, ZBTB47, LRP5, TOM1L2, ARHGAP39, TAOK2, SH3PXD2A, PDGFRB, FZD2, WNT5B, CUL7, POFUT2,
NIBAN2, PTPN23, SNTA1, RHBDF1, ATN1, SLC4A2, HDLBP, CTIF, MXRA8, NDST1, NFE2L1, SYNPO, ATP2A2, CDC42BPB, ZC3H7B, CDC42EP1, AP3D1, MAP4, MTCH1, SUN1, PACSIN3, AKT1S1, MTSS2, NFIC, DVL1,
LRRC20, VASN, KIRREL1, GAS1, INF2, SERPINH1, SYPL2, ACTN4, ADGRA2, PIK3R2, CHPF, DAB2IP, ABL1, UBA1, NCOR2, TUBB4B, CYTH3, PHLDA3, MRC2, FGFRL1, FKBP10, BAG6, JPH2, INPPL1, PLXNB2,
SCAF1, PRKACA, MAST2, SNX33, DAPK3, LOXL1, LTBP4, RAB11FIP5, TPM2, CAPNS1, EFEMP2, ZNF358, ADCY6, TNS2, B4GALT2, SH3GLB2, KDELR1, HSPB6, COL6A2, SPEG, PTOV1, CARM1, PKD1, TSPAN9, SKI,
PPP1R16A, NHERF2, EHD2, NBL1, BTBD2, OBSL1, MPRIP, CAVIN1, MXD4, FZD1, PIP5K1C, TMEM129, GPC1, TRIP6, ANKRD52, PRR12, TEAD1, CIC, KANK2, DAG1, PLXNA1, AGRN, SLC25A23, NOTCH3, KLHDC3,
CASKIN2, BSG, YAP1, SMTN, ARHGEF25, GAS6, SELENON, ITGA7, SORBS3, AGAP3, EPHB4, TPM1, ARHGAP35, PDLIM4, GNA11, MLLT1, AMOTL1, ZNF219, INTS1, STK25, SLC12A4, PDLIM7, CNOT12, CDK16, GPSM1,
SCRIB, ADAMTSL1, GANAB, LTBP3, SCARF2, CENPB, PTMS, ERF, DENND2B, MYO1C, TEAD2, USP5, GLIS2, BCAR1, ARHGAP23, PCOLCE, FHL1, SHISA4, NLGN2, TSPAN4, NFIX, MARVELD1, CAVIN3, PHLDB1, SLC2A4RG
